Gene list: BL2760 (MED17)
Species: Homo sapiens
Database: Harmonizome dataset NURSA Protein Complexes
Set type: protein complex
Association: protein-protein complex associations by identification of protein in complex recovered using IP-MS
Measurement: protein complex by immuno-precipitation followed by mass spectrometry

Genes (168):
ACTG1 ACTG2 AHNAK AHNAK2 AMBRA1 ATXN1L BRD8 C4B CARM1 CBLL1 CCT3 CCT8 CDCA5 CIC CLTC CRMP1 CSF1R CUL5 DARS1 DCD DDB1 DDX17 DDX21 DDX39A DDX3Y
DDX46 DDX5 DDX52 DGCR6L DHX15 DKC1 DNM2 DSP DZIP1L EEF1A1 EEF1A2 EEF1D EEF1G EIF4A3 EIF4G1 ENTR1 EP400 EPRS1 ESPL1 EXOSC4 FBXO28 GATAD2B GEMIN5 GTF2I HCFC1
HNRNPK HNRNPM HNRNPR HNRNPU HRNR HSP90AA1 HSP90AB1 HSPA1B HSPA1L HSPA2 HSPA5 HSPA6 HSPA8 HSPA9 HSPB1 IARS1 ITIH2 KARS1 KCTD20 KIF23 LARS1 LIG3 LMNA LMNB2 LRRC10
LYZ MAP3K2 MAP4K4 MATR3 MDC1 MKI67 MORF4L1 MRGBP MYH9 MYL12A MYL12B NDRG1 NOLC1 NOP56 NUMA1 NUP153 OR6N2 PCBP1 PCMT1 PCMTD1 PDCD6IP PIAS1 PKP3 PLOD3 POLR1A
POLR1C PRDX1 PRMT6 PRPF6 PUF60 QRICH1 QSER1 RAB11A RAB33B RAB35 RAB5B RACGAP1 RANGAP1 RARS1 RAVER1 RBM15 RFC1 RFC3 RIF1 RPL7 RPS2 RUVBL1 SAFB2 SATB2 SCYL1
SEPTIN9 SFPQ SHANK3 SLTM SMARCC2 SMC1A SMC3 SP1 SUPT16H SYNE2 TAF6 TARDBP TBCD TCF3 TCOF1 TKT TOP1 TOP1MT TOP2A TOP2B TPM4 TPR TPX2 TRAF7 TRIM28
TRRAP TUBA1C TUBA3E TUBB TUBB2A TUBB4B TUBB6 TUBB7P U2AF1 U2SURP UBA52 UBTF VIM WDHD1 WTAP ZBTB2 ZNF638 ZNF639
